Organism: Sus scrofa
Source: Gene Ontology annotations
Aspect: biological process
Evidence codes: IBA biological aspect of ancestor; IEA electronic annotation

Genes annotated directly (2):
- SV2B: involved in, IBA; IEA
- SV2C: involved in, IBA; IEA

Genes annotated directly: involved in, IBA (8):
SYT8, DTNBP1, SYT1, RIMS1, SYT13, SYT5, RIMS3, SYT2

Genes annotated directly: involved in, IEA (11):
LRRK2, PREPL, WNT7A, GPR151, SNAPIN, FBXO45, CSPG5, RAB5A, DVL1, VPS18, PRKCG

Further genes annotated to more specific terms (3):
- RAP1A (RAP1A, member of RAS oncogene family)
- RAB3A (RAB3A, member RAS oncogene family)
- NLGN1 (neuroligin 1)

GO term: regulation of synaptic vesicle exocytosis
Any process that modulates the frequency, rate or extent of synaptic vesicle exocytosis.
Identifier: GO:2000300
Parent terms: is a regulation of neurotransmitter secretion; is a regulation of regulated secretory pathway
Regulates: regulates synaptic vesicle exocytosis
Child terms with annotated genes: regulation of calcium ion-dependent exocytosis of neurotransmitter (2); negative regulation of synaptic vesicle exocytosis (1); positive regulation of synaptic vesicle exocytosis (2)
